Organism: Homo sapiens
Source: DSigDB
Evidence: approved drug, PubChem bioassay activity

Targets (23):
- GABRA1 (gamma-aminobutyric acid type A receptor subunit alpha1)
- GABRA2 (gamma-aminobutyric acid type A receptor subunit alpha2)
- GABRA3 (gamma-aminobutyric acid type A receptor subunit alpha3)
- GABRA4 (gamma-aminobutyric acid type A receptor subunit alpha4)
- GABRA5 (gamma-aminobutyric acid type A receptor subunit alpha5)
- GABRA6 (gamma-aminobutyric acid type A receptor subunit alpha6)
- GABRB1 (gamma-aminobutyric acid type A receptor subunit beta1)
- GABRB2 (gamma-aminobutyric acid type A receptor subunit beta2)
- GABRB3 (gamma-aminobutyric acid type A receptor subunit beta3)
- GABRD (gamma-aminobutyric acid type A receptor subunit delta)
- GABRE (gamma-aminobutyric acid type A receptor subunit epsilon)
- GABRG1 (gamma-aminobutyric acid type A receptor subunit gamma1)
- GABRG2 (gamma-aminobutyric acid type A receptor subunit gamma2)
- GABRG3 (gamma-aminobutyric acid type A receptor subunit gamma3)
- GABRP (gamma-aminobutyric acid type A receptor subunit pi)
- GABRQ (gamma-aminobutyric acid type A receptor subunit theta)
- GLRA1 (glycine receptor alpha 1)
- GLRB (glycine receptor beta)
- KCNK10 (potassium two pore domain channel subfamily K member 10)
- KCNK18 (potassium two pore domain channel subfamily K member 18)
- KCNK2 (potassium two pore domain channel subfamily K member 2)
- KCNK3 (potassium two pore domain channel subfamily K member 3)
- KCNK9 (potassium two pore domain channel subfamily K member 9)

Compound: isoflurane
